Organism: Homo sapiens
Source: CellMarker 2.0
Tissue: Peripheral blood
Condition: normal

Marker genes (2):
- PTPRC (protein tyrosine phosphatase receptor type C): reported as CD45; experiment (PMID 34012444)
- CD3: experiment (PMID 34012444)

Cell type: Double-negative T cell, Peripheral blood
Papers: Immunological Biomarkers of Fatal COVID-19: A Study of 868 Patients. Frontiers in immunology 2021 (PMID 34012444)
